# PAXX

Organism: Homo sapiens
Source: miEAA, miRTarBase mature

microRNAs (2):
- hsa-miR-155-5p
- hsa-miR-345-5p
